# RNA 7-methylguanosine cap binding

Organism: Bos taurus
Source: Gene Ontology annotations
Aspect: molecular function
Evidence codes: IBA biological aspect of ancestor; IEA electronic annotation; ISS sequence or structural similarity

Binding to a 7-methylguanosine group added cotranscriptionally to the 5' end of RNA molecules transcribed by polymerase II.

Genes annotated directly (4):
- NCBP2 (nuclear cap binding protein subunit 2): enables, IEA; ISS; IBA
- AGO2 (argonaute RISC catalytic component 2): enables, IEA; ISS
- DCPS (decapping enzyme, scavenger): enables, IEA; ISS; IBA
- EIF4E (eukaryotic translation initiation factor 4E): enables, ISS; IBA

Genes annotated directly: enables, IBA (4):
EIF4E1B EIF4E3 EIF4E2 A0A3Q1MRS1

Genes annotated directly: enables, IEA (4):
- NCBP3 (nuclear cap binding subunit 3)
- GEMIN5 (gem nuclear organelle associated protein 5)
- LARP1 (La ribonucleoprotein 1, translational regulator)
- NCBP1 (nuclear cap binding protein subunit 1)

Identifier: GO:0000340
Synonyms: RNA m7G cap binding
Parent terms: is a RNA cap binding
